phosphatidylinositol-5-phosphate phosphatase activity
Bos taurus, Gene Ontology annotations

Catalysis of the reaction: a 1,2-diacyl-sn-glycero-3-phospho-(1D-myo-inositol-5-phosphate) + H2O = a 1,2-diacyl-sn-glycero-3-phospho-(1D-myo-inositol) + phosphate.

Identifier: GO:0102091
Synonyms: phosphatidylinositol-5-phosphate 5-phosphatase activity
Parent terms: is a phosphatidylinositol phosphate 5-phosphatase activity; is a phosphatidylinositol monophosphate phosphatase activity
Aspect: molecular function
Evidence codes: IEA electronic annotation

Genes annotated directly (1):
- SYNJ1 (synaptojanin 1): enables, IEA
